Organism: Homo sapiens
Source: Gene Ontology annotations
Aspect: biological process
Evidence codes: IEA electronic annotation

Genes annotated directly (1):
- CAMP (cathelicidin antimicrobial peptide): involved in, IEA

GO term: prostaglandin production involved in inflammatory response
The synthesis or release of any prostaglandin following a stimulus as part of an inflammatory response, resulting in an increase in its intracellular or extracellular levels.
Identifier: GO:0002539
Parent terms: is a arachidonate metabolite production involved in inflammatory response
